Disease: Vestibulocochlear Nerve Injuries
Species: Rattus norvegicus
Database: Rat Genome Database disease ontology annotations
Description: Traumatic injuries to the VESTIBULOCOCHLEAR NERVE.
Identifier: DOID:9003637
Synonyms: Cranial Nerve VIII Injury; Eighth Cranial Nerve Injury; Eighth Nerve Trauma; Traumatic Eighth Nerve Palsy; Traumatic Vestibulocochlear Neuropathy; Vestibulocochlear Nerve Avulsion
Parent terms: is a vestibulocochlear nerve disease; is a Cranial Nerve Injuries
Evidence codes: IEP expression pattern

Genes annotated directly (1):
- Adrb2 (adrenoceptor beta 2): IEP PMID:22178544
